# modification of synaptic structure, modulating synaptic transmission

Organism: Homo sapiens
Source: SynGO expert annotations, shown on human orthologs

Genes annotated directly (1):
- MMP9 (matrix metallopeptidase 9): (Intact tissue, Antagonist / agonist, Two-photon microscopy, Whole-cell patch clamp) PMID 19047646

Identifier: GO:0099564
Parent terms: under modification of synaptic structure
